Organism: Homo sapiens
Source: miEAA, NPInter precursor

microRNAs (2):
hsa-mir-148a hsa-mir-148b

microRNA set: ZNF789
